Organism: Mus musculus
Source: miEAA, GO Annotations indirect mature

microRNAs (25):
- mmu-miR-126a-3p
- mmu-miR-133a-3p
- mmu-miR-144-3p
- mmu-miR-149-5p
- mmu-miR-15a-5p
- mmu-miR-206-3p
- mmu-miR-21a-5p
- mmu-miR-26a-5p
- mmu-miR-297b-3p
- mmu-miR-29c-3p
- mmu-miR-324-3p
- mmu-miR-381-3p
- mmu-miR-425-5p
- mmu-miR-466a-3p
- mmu-miR-466d-3p
- mmu-miR-466e-3p
- mmu-miR-466n-3p
- mmu-miR-467f
- mmu-miR-467g
- mmu-miR-539-3p
- mmu-miR-669f-3p
- mmu-miR-669m-3p
- mmu-miR-758-3p
- mmu-miR-7b-5p
- mmu-miR-9-5p

microRNA set: negative regulation of lens fiber cell differentiation (GO:1902747)
